SERTAD3
Homo sapiens, miEAA, miRTarBase mature

microRNAs (43):
- hsa-miR-1234-3p
- hsa-miR-124-3p
- hsa-miR-18a-5p
- hsa-miR-203a-3p
- hsa-miR-25-3p
- hsa-miR-27a-3p
- hsa-miR-27b-3p
- hsa-miR-29b-2-5p
- hsa-miR-3148
- hsa-miR-3190-3p
- hsa-miR-32-5p
- hsa-miR-363-3p
- hsa-miR-367-3p
- hsa-miR-3692-3p
- hsa-miR-3714
- hsa-miR-3910
- hsa-miR-4433a-3p
- hsa-miR-4471
- hsa-miR-4494
- hsa-miR-4690-5p
- hsa-miR-4760-3p
- hsa-miR-4768-3p
- hsa-miR-487a-5p
- hsa-miR-487b-5p
- hsa-miR-499b-5p
- hsa-miR-506-3p
- hsa-miR-506-5p
- hsa-miR-511-3p
- hsa-miR-5680
- hsa-miR-577
- hsa-miR-6077
- hsa-miR-6124
- hsa-miR-6165
- hsa-miR-6505-5p
- hsa-miR-6510-5p
- hsa-miR-6730-5p
- hsa-miR-6850-3p
- hsa-miR-7-5p
- hsa-miR-7107-5p
- hsa-miR-8059
- hsa-miR-873-5p
- hsa-miR-92a-3p
- hsa-miR-92b-3p
